PMC10238468-12276 2023 984 MOESM1 ESM.pdf-4-PDK1 PDK1
Homo sapiens, Enrichr library Rummagene kinases

Study: PMC10238468
Set type: gene sets mined from supplementary tables of open-access papers
Resource: https://rummagene.com/

Genes (40):
- ABL1 (ABL proto-oncogene 1, non-receptor tyrosine kinase)
- AKT1 (AKT serine/threonine kinase 1)
- AR (androgen receptor)
- AURKB (aurora kinase B)
- BARD1 (BRCA1 associated RING domain 1)
- BCOR (BCL6 corepressor)
- CCND2 (cyclin D2)
- CD79B (CD79b molecule)
- CDC73 (cell division cycle 73)
- CHEK2 (checkpoint kinase 2)
- CTNNA1 (catenin alpha 1)
- DDR1 (discoidin domain receptor tyrosine kinase 1)
- FGF23 (fibroblast growth factor 23)
- FGFR2 (fibroblast growth factor receptor 2)
- FOXL2 (forkhead box L2)
- GSK3B (glycogen synthase kinase 3 beta)
- HGF (hepatocyte growth factor)
- HNF1A (HNF1 homeobox A)
- IKBKE (inhibitor of nuclear factor kappa B kinase subunit epsilon)
- IKZF1 (IKAROS family zinc finger 1)
- JUN (Jun proto-oncogene, AP-1 transcription factor subunit)
- KEAP1 (kelch like ECH associated protein 1)
- MAP2K4 (mitogen-activated protein kinase kinase 4)
- MAPK1 (mitogen-activated protein kinase 1)
- MEN1 (menin 1)
- MLH1 (mutL homolog 1)
- PDGFRB (platelet derived growth factor receptor beta)
- PIK3C2B (phosphatidylinositol-4-phosphate 3-kinase catalytic subunit type 2 beta)
- PPARG (peroxisome proliferator activated receptor gamma)
- PRDM1 (PR/SET domain 1)
- PRKAR1A (protein kinase cAMP-dependent type I regulatory subunit alpha)
- RAC1 (Rac family small GTPase 1)
- RAD51B (RAD51 paralog B)
- RAD51D (RAD51 paralog D)
- RAD52 (RAD52 DNA repair protein)
- SNCAIP (synuclein alpha interacting protein)
- SRC (SRC proto-oncogene, non-receptor tyrosine kinase)
- STAT3 (signal transducer and activator of transcription 3)
- TEK (TEK receptor tyrosine kinase)
- XPO1 (exportin 1)
